Organism: Xenopus laevis
Source: Alliance of Genome Resources disease annotations
Evidence codes: IEA electronic annotation

Associated genes (1):
- fig4.L (FIG4 phosphoinositide 5-phosphatase L homeolog): implicated via orthology, IEA based on FIG4 (Hsa)

Disease: Charcot-Marie-Tooth disease type 4J
A Charcot-Marie-Tooth disease type 4 that has material basis in compound heterozygous mutations in the FIG4 gene on chromosome 6q21.
Identifier: DOID:0110184
Synonyms: autosomal recessive Charcot-Marie-Tooth disease type 4J; Charcot-Marie-Tooth disease, demyelinating, type 4J; CMT4J
Parent terms: is a Charcot-Marie-Tooth disease type 4; is a autosomal recessive disease
